Disease: spinal muscular atrophy
Species: Drosophila melanogaster
Database: Alliance of Genome Resources disease annotations
Description: A motor neuron disease that is a degenerative neuromuscular disease characterized by lower motor neuron degeneration associated with progressive muscle weakness and atrophy.
Identifier: DOID:12377
Synonyms: adult onset spinal muscular atrophy; bulbospinal neuronopathy; distal spinal muscular atrophy; hereditary motor neuronopathies; hereditary motor neuronopathy; myelopathic muscular atrophy
Parent terms: is a motor neuron disease; is a spinal cord disease
Child terms with annotated genes: adult spinal muscular atrophy (1); childhood spinal muscular atrophy (3); Kennedy's disease (2); spinal muscular atrophy with lower extremity predominant (2); spinal muscular atrophy, Jokela type (3); autosomal dominant adult-onset proximal spinal muscular atrophy (2); X-linked distal spinal muscular atrophy 3 (1); autosomal recessive distal hereditary motor neuronopathy (9); autosomal dominant distal hereditary motor neuronopathy (16); scapuloperoneal spinal muscular atrophy (2); X-linked spinal muscular atrophy 2 (1)
Evidence codes: IEA electronic annotation

Associated genes (12):
- Gem2 (Gemin 2): implicated via orthology, IEA based on smi-1 (Cel)
- fan (farinelli): implicated via orthology, IEA based on VAPB (Hsa)
- Hexo1 (Hexosaminidase 1): implicated via orthology, IEA based on HEXB (Hsa)
- Vap33 (VAMP-associated protein 33kDa): implicated via orthology, IEA based on VAPB (Hsa)
- Hexo2 (Hexosaminidase 2): implicated via orthology, IEA based on HEXB (Hsa)
- GlyRS (Glycyl-tRNA synthetase): implicated via orthology, IEA based on GARS1 (Hsa), GRS1 (Sce)
- fdl (fused lobes): implicated via orthology, IEA based on HEXB (Hsa)
- Dpp10 (Dipeptidyl peptidase 10): implicated via orthology, IEA based on DPP6 (Hsa)
- CG45002 (uncharacterized protein): implicated via orthology, IEA based on DPP6 (Hsa)
- ATP7 (ATP7): implicated via orthology, IEA based on CCC2 (Sce)
- Khc (Kinesin heavy chain): implicated, CEA (Khc<8>) PMID:24023935; CEA (Df(3L)8ex25|Khc<8>) PMID:24023935
- Smn (survival motor neuron): implicated, CEA (P{UAS-Smn.RNAi.C}unspecified) PMID:23103409; CEA (Smn<X7>) PMID:23063130; CEC (P{TRiP.HMC03832}unspecified) PMID:35947650; 3 more | implicated via orthology, IEA based on SMN1 (Hsa), smn-1 (Cel), smn1 (Dre)

Further genes annotated to more specific terms (33):
- Appl (beta amyloid protein precursor-like)
- Uba1 (Ubiquitin activating enzyme 1)
- CG31008 (uncharacterized protein)
- Rtnl2 (Rtnl2)
- ReepA (Receptor expression enhancing protein A)
- iav (inactive)
- DCTN1-p150 (Dynactin 1, p150 subunit)
- Dhc64C (Dynein heavy chain 64C)
- CG42674 (uncharacterized protein)
- BicD (Bicaudal D)
- nan (nanchung)
- AsnRS (Asparaginyl-tRNA synthetase)
- ball (ballchen)
- Gem3 (Gemin 3)
- TrpRS (Tryptophanyl-tRNA synthetase)
- CG31007 (uncharacterized protein)
- Prosbeta6 (Proteasome beta6 subunit)
- ChT (Choline transporter)
- Dred (Dctn1-related)
- mrj (mrj)
- Hsp67Bc (Heat shock gene 67Bc)
- l(2)efl (lethal (2) essential for life)
- Rtnl1 (Reticulon-like1)
- Chchd2 (Coiled-coil-helix-coiled-coil-helix domain containing 2)
- alpha-Spec (alpha Spectrin)
- CG4461 (uncharacterized protein)
- scat (scattered)
- Coq7 (Coenzyme Q7)
- Sodh1 (Sorbitol dehydrogenase 1)
- stv (starvin)
- Sodh2 (Sorbitol dehydrogenase 2)
- Seipin (seipin)
- CG13133 (uncharacterized protein)
